# Gm12745

Organism: Mus musculus
Source: miEAA, NPInter mature

microRNAs (2):
- mmu-miR-153-3p
- mmu-miR-448-3p
